Organism: Schizosaccharomyces pombe
Source: PomBase single-locus phenotype annotations

Genes whose perturbation gives this phenotype (1):
- rad3 (ATR checkpoint kinase Rad3): rad3delta (deletion, Chromatin immunoprecipitation experiment) PMID:20661445; rad3delta (deletion, Western blot assay) PMID:26368543

Phenotype: decreased histone H2A phosphorylation during mitotic S phase
A cellular process phenotype observed in the vegetative growth phase of the life cycle in which histone H2A phosphorylation occurs to a lower extent than normal during S phase of the mitotic cell cycle. All histone H2A phosphorylation may be affected, or phosphorylation of specific sites on histone H2A may be decreased.
Identifier: FYPO:0002602
Synonyms: decreased histone H2A phosphorylation during mitotic S phase during vegetative growth; reduced histone H2A phosphorylation during mitotic S phase
Parent terms: is a decreased histone H2A phosphorylation during vegetative growth
